GO term: neuron migration
Species: Drosophila melanogaster
Database: Gene Ontology annotations
Description: The characteristic movement of an immature neuron from germinal zones to specific positions where they will reside as they mature.
Identifier: GO:0001764
Synonyms: neuron chemotaxis; neuronal migration
Parent terms: is a cell migration; part of generation of neurons
Aspect: biological process
Evidence codes: IBA biological aspect of ancestor; IEA electronic annotation; IMP mutant phenotype; ISS sequence or structural similarity

Genes annotated directly (9):
- Abi (Abelson interacting protein): involved in, IBA
- Abl (Abl tyrosine kinase): involved in, IMP PMID:21726548
- CG45105 (uncharacterized protein): involved in, IBA
- CG7565 (uncharacterized protein): involved in, ISS; IBA
- fra (frazzled): involved in, IBA
- Hem (HEM-protein): involved in, IMP PMID:21726548
- robo2 (roundabout 2): involved in, IMP PMID:15296748
- SCAR (SCAR): involved in, IMP PMID:21726548
- sli (slit): involved in, IMP PMID:15296748; IEA
